Relations of Homo sapiens TCEA3 in MSigDB transcription factor motif sets, through Pathway Commons

TCEA3 has its expression controlled by CEBPG; HNF1A; MAZ; MEF2A; SP1.